Organism: Homo sapiens
Source: ChEA3 tissue library, liver
Content: genes co-expressed with the factor in samples of this tissue

Co-expressed genes (300):
KMT2C, TAF1, ZNF519, RP11-1023L17.1, ARID2, MED13L, FRYL, USP49, HERC1, VPS13B, INO80D, ZNF808, ZNF37BP, RP11-124L9.2, DDHD1, MED13, ZNF562, PSMD10P1, BPTF, ANKRD36, ZNF493, REV3L, ZNF280D, LRBA, BRWD1,
PHC3, ARID1B, ALMS1, BIRC6, APOL4, RPAP2, MIPOL1, NOPCHAP1, SMAD2, AGO3, ZNF43, MDM4, ZNF107, KNOP1P2, ZNF264, SFT2D2, ZNF708, ZNF141, AL023806.1, LCOR, CLASP2, HNRNPA1P68, ZNF460, ZNF529, PUS7L,
ZSCAN30, SPEN, CCDC144BP, GPATCH2L, ZNF445, HELB, RP11-153M7.3, FRK, INTU, POLR1HASP, TTC21B, ZNF587B, ZNF586, CYB5R5, PEAK1, RP5-1063M23.3, TMEM182, HTN1, CTD-2554C21.2, ZNF621, AGO2, FAM241A, KMT2A, ZNF37A, ZNF417,
ATAD2B, KPNA5, SMG1P1, HECTD4, ZNF780B, SPEF2, SMG1, ZBTB37, XRCC2, PCF11, RAPGEF6, ATP9B, CSPG4P12, CFLAR, UNC80, ZNF891, NBPF9, SETD2, TET3, SMG1P4, SHPRH, CH17-64J14.4, EFCAB3, RP11-9J18.1, ASTN2,
RBM12B, SREK1, TNRC18P1, ZNF844, TBC1D8B, SMG1P3, ZNF717, CREB1, MPV17L, TET2, ASH1L, VPS13C, ODF2L, ZNF850, KAT6B, KANSL1L, BCLAF3, LRCH3, ADAM32, UBN2, LDHAL6CP, OMG, ZC3H11D, WTIP, WRN,
RC3H1, ZNF254, NAALADL2, NEDD4, RICTOR, AFG2A, PCNX4, PPIP5K2, PIK3C3, ZNF829, GADL1, DYRK1A, DDX6, RP11-252A24.2, FSIP2, TMEM45A, BRAF, ZNF766, RP11-497H16.5, SZT2, TIGD1, SPATA31G1, BCL2, CRACR2A, CROCCP3,
CCDC125, MCM9, ZEB2, GLB1L3, NAIP, TNRC6B, ORC4, RBM28, POU5F2, ZNF407, KRIT1, RP11-849H4.2, CEP192, BCAS3, AP000769.1, STK33, GUSBP1, ZNF480, MMS22L, NIPBL, WDR7, LRIG2, MDN1, WDPCP, GABPB2,
USP34, ALG10B, ZNF273, KRT18P31, SMG1P5, EPC1, MBD5, EP300, TMEM212, MYCBP2, RP11-10O17.1, ZNF451, ZNF8, VPS13D, CFAP92, LINC01347, ERCC6L2, EPB41L4A, RP11-646I6.3, RIF1, LCLAT1, TTC6, MED28, MACF1, RP11-188C12.2,
ARHGAP11B, STARD9, ASXL2, ZNF551, NF1, RP11-1264N5.1, GAB1, ANKRD36C, BDP1, HLA-DQA1, CCDC144A, SCAND2P, DPY19L2P2, TAS2R30, RGPD8, NFAT5, CYB5R4, TAOK1, KANSL1, SHISA9, BLOC1S6, TMEM67, KMT2E, FAM13B, CCDC122,
PCDHA4, BICRAL, CFAP44, CCDC171, RP11-551L14.4, CHD1, DNM1P51, GTF2IP12, HMBOX1, ZNF793, NIBAN3, ZNF678, RP5-1021I20.4, ZNF675, ZNF471, FAM228B, DYNAP, ZNF154, LCORL, CHD9, HNRNPA1P14, CTD-2026D20.3, AC008072.1, ZNF670-ZNF695, ZNF571,
IRAK1BP1, YLPM1, FNIP1, ATM, KIAA1328, ASB3, MORC4, CCDC200, AOX2P, ARK2N, KIF27, FSIP1, POU2F1, USP37, NUTM2D, N4BP2L2, CTDSPL2, MYB, KIF6, SMG1P6, ZNF785, TRPS1, WDFY3, RP11-345P4.6, C2orf92,
TTBK2, SETMAR, ACOT11, LRRC37A2, SHC4, RP11-274B21.1, CYSLTR1, ZNF236, ZNF674, CFAP69, OLA1P3, ZMYM4, ARHGEF38, ERVW-1, ZFP14, CLN5, ZC3H6, ABRAXAS1, BAZ2B, RP11-124L9.1, HCAR1, ADAMTSL3, UHRF2P1, RBM15, FGF13

Transcription factor: ZNF736 (zinc finger protein 736)
